microRNA set: sex determination
Species: Homo sapiens
Database: miEAA, miRPathDB GO Biological process mature

microRNAs (1):
- hsa-miR-140-5p
